# interdigitating dendritic cell sarcoma

Organism: Homo sapiens
Source: Harmonizome dataset DISEASES Text-mining Gene-Disease Association Evidence Scores
Set type: disease
Association: gene-disease associations from automated text-mining of biomedical literature
Measurement: association by text-mining

A histiocytic and dendritic cell cancer and histiocytosis that effect dendritic cells. (Human Disease Ontology, DOID_7848)

Genes (27):
FSCN3, FSCN2, FSCN1, CD68, CD163, TNFRSF8, TIMD4, NFATC2, LY75, JMJD6, LYZ, FCER2, CD209, LYVE1, CD34, CALD1, PAX5, ACP3, PAX2, PTPRC, CCNB1, EWSR1, H3-7, H3-3A, H3-3B,
CD7, FUT4
